Relations of Homo sapiens JAK1 in curated interaction databases, through Pathway Commons

JAK1 interacts with ABL1 (BioGRID/HPRD) [PMID 9774693, 12130510]; ABL2 (BioGRID) [PMID 9774693]; ACAD10 (BioGRID) [PMID 36736316]; ACAD11 (BioGRID) [PMID 36736316]; ADAM11 (BioGRID) [PMID 33961781]; AGO4 (IntAct/BioGRID) [PMID 19167051]; AGTR1 (IntAct/BioGRID) [PMID 28298427]; AIFM1 (BioGRID) [PMID 36736316]; AK2 (BioGRID) [PMID 36736316]; AMHR2 (BioGRID) [PMID 33961781]; APLNR (IntAct/BioGRID) [PMID 28514442, 33961781]; ARL15 (BioGRID) [PMID 33961781]; ARRB1 (BioGRID) [PMID 17353931]; ATIC (BioGRID) [PMID 17353931]; BRCA1 (IntAct/BioGRID/HPRD) [PMID 11163768]; BSND (BioGRID) [PMID 33961781]; BTK (BioGRID/HPRD) [PMID 9178903]; BTN2A1 (BioGRID) [PMID 33961781]; CBL (BioGRID) [PMID 33512474]; CCR1 (HPRD) [PMID 14674010]; CCR5 (HPRD) [PMID 10037796]; CD274 (BioGRID) [PMID 36376293]; CD83 (BioGRID) [PMID 33961781]; CDC42 (BioGRID) [PMID 31871319]; CFTR (IntAct/BioGRID) [PMID 27261451, 36012204].
JAK1 interacts with CHMP4B (BioGRID) [PMID 31586073]; CIC (BioGRID) [PMID 29844126]; CISH (BioGRID) [PMID 34989544]; CLDND1 (BioGRID) [PMID 33961781]; CLEC4A (BioGRID) [PMID 33961781]; CMKLR1 (BioGRID) [PMID 33961781]; CRLF2 (BioGRID) [PMID 33961781]; CSF2RB (IntAct/BioGRID/HPRD) [PMID 9516124, 11557047, 15194700, 15988755, 21965659]; CSF3R (BioGRID/HPRD) [PMID 7512720]; CSNK1G2 (BioGRID) [PMID 33961781]; CTDSPL2 (IntAct/BioGRID) [PMID 26496610]; CX3CL1 (BioGRID) [PMID 33961781]; CXCR4 (BioGRID/HPRD) [PMID 12163560, 33961781]; CYLD (BioGRID) [PMID 27591049]; DISC1 (IntAct/BioGRID) [PMID 29961565]; DLK1 (BioGRID) [PMID 33961781]; DSP (IntAct/BioGRID) [PMID 25852190]; DTX3L (BioGRID) [PMID 24886089]; EDAR (BioGRID) [PMID 33961781]; EFNB1 (BioGRID) [PMID 33961781]; EGFR (BioGRID) [PMID 18271526]; EID1 (BioGRID) [PMID 26631746]; EIF2AK2 (BioGRID/HPRD) [PMID 17290288]; EIF4A3 (BioGRID) [PMID 23084401]; ELF3 (BioGRID) [PMID 17353931].
JAK1 interacts with ELOVL5 (BioGRID) [PMID 34079125]; ELP2 (BioGRID/HPRD) [PMID 10954736]; EMC4 (BioGRID) [PMID 27342126]; ERBB2 (IntAct/BioGRID) [PMID 16273093]; ESR1 (BioGRID) [PMID 33731348]; FAM174A (BioGRID) [PMID 33961781]; FBXW7 (BioGRID) [PMID 33658012]; FER (HPRD) [PMID 12738762]; FES (HPRD) [PMID 11160325, 20697558]; FFAR1 (BioGRID) [PMID 33961781]; FGFR3 (IntAct) [PMID 34591642]; FLG2 (IntAct/BioGRID) [PMID 25852190]; FN3KRP (BioGRID) [PMID 36736316]; FYN (IntAct) [PMID 31413325]; GAB1 (BioGRID) [PMID 9632795]; GHR (BioGRID/HPRD) [PMID 10502458]; GPR182 (BioGRID) [PMID 33961781]; GPR45 (BioGRID) [PMID 33961781]; GPRC5B (BioGRID) [PMID 33961781]; GRB2 (DIP/BioGRID/HPRD) [PMID 8536716, 11527382]; H3-4 (BioGRID) [PMID 21151131]; HAVCR2 (IntAct/BioGRID) [PMID 28514442, 33961781]; HCST (BioGRID) [PMID 33961781]; HNRNPD (IntAct/BioGRID) [PMID 30021884]; HSP90AA1 (BioGRID) [PMID 22939624].
JAK1 interacts with HSP90AB1 (IntAct) [PMID 22939624]; HSPB8 (BioGRID) [PMID 33961781]; IFI16 (BioGRID) [PMID 31665637]; IFITM3 (BioGRID) [PMID 34709727]; IFNAR1 (DIP/BioGRID) [PMID 9334213, 33961781]; IFNAR2 (BIND/IntAct/BioGRID/HPRD) [PMID 12133952, 12960323, 16710296, 29997210]; IFNGR1 (IntAct/BioGRID/HPRD) [PMID 12133952, 21689637, 28514442, 33961781]; IFNLR1 (DIP/BioGRID) [PMID 27133025, 33961781]; IGF1R (BIND/BioGRID/HPRD) [PMID 9492017]; IL10RA (BIND/BioGRID/HPRD) [PMID 12133952, 12374810]; IL13RA2 (IntAct/BioGRID) [PMID 28514442, 33961781]; IL20RB (BioGRID) [PMID 33961781]; IL21R (BioGRID/HPRD) [PMID 11016959]; IL27RA (BioGRID) [PMID 12734330]; IL2RB (BIND/DIP/BioGRID/HPRD) [PMID 7568005, 7973657, 7973658, 7973659, 8041779, 9553136 and 3 more]; IL2RG (BioGRID/HPRD) [PMID 7973658, 8041779]; IL3RA (HPRD) [PMID 15988755]; IL4R (BIND/IntAct/BioGRID/HPRD) [PMID 11127821, 12133952, 12242343, 28514442, 33961781]; IL5RA (IntAct/BioGRID/HPRD) [PMID 9516124]; IL6R (IntAct) [PMID 11557047]; IL6ST (IntAct/DIP/BioGRID/HPRD) [PMID 7896787, 8272872, 8272873, 9388212, 11468294, 11557047 and 2 more]; IL7R (HPRD) [PMID 8647212, 10702271, 20167604, 20974963]; IL9R (BioGRID/HPRD) [PMID 8756628]; INPP5D (HPRD) [PMID 10358772, 10875931]; INSR (BIND/BioGRID/HPRD) [PMID 9492017, 12456798].
JAK1 interacts with INSRR (BioGRID) [PMID 33961781]; IRS1 (BioGRID/HPRD) [PMID 7499365, 7544789, 9492017, 10358772, 11162588]; IRS2 (BioGRID/HPRD) [PMID 7499365, 10358772]; ISG15 (BioGRID) [PMID 33024031]; JAK2 (IntAct/BioGRID) [PMID 26175413, 32001089]; JAK3 (BioGRID/HPRD) [PMID 9553136, 11557047, 12207328, 32001089]; JAKMIP1 (BIND/HPRD) [PMID 15277531]; KCNC3 (BioGRID) [PMID 33961781]; KCNE3 (BioGRID) [PMID 33961781]; KIF24 (IntAct/BioGRID) [PMID 26496610]; LAMP2 (IntAct/BioGRID) [PMID 28514442, 33961781]; LAMP3 (IntAct/BioGRID) [PMID 28514442, 33961781]; LATS1 (BioGRID) [PMID 35941108]; LMO4 (BioGRID) [PMID 15677447]; LPAR6 (IntAct/BioGRID) [PMID 26186194, 28514442, 33961781]; LRRIQ1 (IntAct/BioGRID) [PMID 28514442, 33961781]; LTN1 (BioGRID) [PMID 29540532]; MAGOH (BioGRID) [PMID 23084401]; MANSC1 (IntAct/BioGRID) [PMID 28514442, 33961781]; MAPT (IntAct) [PMID 35063084]; MARCHF1 (BioGRID) [PMID 33961781]; MAS1 (IntAct/BioGRID) [PMID 28514442, 33961781]; MDK (HPRD) [PMID 9452495]; MDM2 (BioGRID) [PMID 24413661, 27362806]; MFSD4A (BioGRID) [PMID 33961781].
JAK1 interacts with MGARP (BioGRID) [PMID 33961781]; MRAP2 (BioGRID) [PMID 33961781]; NOC2L (BioGRID) [PMID 24413661]; NPM1 (BioGRID) [PMID 23402259]; NTRK1 (BioGRID) [PMID 25921289]; OPALIN (BioGRID) [PMID 33961781]; OSMR (IntAct/BioGRID/HPRD) [PMID 10586060, 28514442, 33961781]; OSTM1 (BioGRID) [PMID 33961781]; P2RY10 (BioGRID) [PMID 33961781]; PAGE4 (BioGRID) [PMID 32698014]; PARP9 (BioGRID) [PMID 23487038]; PCDHA8 (BioGRID) [PMID 33961781]; PDCD1 (BioGRID) [PMID 33961781]; PDGFRA (HPRD) [PMID 11468294]; PDGFRB (HPRD) [PMID 8657151]; PEBP1 (IntAct/BioGRID) [PMID 31980649]; PIK3R1 (HPRD) [PMID 9774657, 15021914]; PLA2G4A (BioGRID/HPRD) [PMID 8612580]; PLAUR (BIND/DIP/BioGRID/HPRD) [PMID 9417082, 9974409]; PLCG1 (BioGRID) [PMID 14978237]; PLCG2 (HPRD) [PMID 14978237]; PML (BioGRID) [PMID 20409569]; PRKCA (IntAct) [PMID 17290288]; PRKCZ (BioGRID/HPRD) [PMID 15526032, 16322752, 29491746]; PRMT1 (BioGRID) [PMID 34728620].
JAK1 interacts with PRMT5 (BioGRID/HPRD) [PMID 10531356]; PRNP (BioGRID) [PMID 36543142]; PTH2R (BioGRID) [PMID 33961781]; PTK2B (BioGRID/HPRD) [PMID 10702271]; PTPN11 (BioGRID/HPRD) [PMID 8995399, 9794795, 12270932, 12403768]; PTPN2 (HPRD) [PMID 11909529]; PTPN6 (BioGRID/HPRD) [PMID 7629131]; PTPRC (HPRD) [PMID 11201744]; RAC1 (BioGRID) [PMID 31871319]; RAC3 (BioGRID) [PMID 31871319]; RACK1 (BIND/BioGRID/HPRD) [PMID 12960323, 22558273]; RAF1 (BioGRID/HPRD) [PMID 9446616]; RARA (BioGRID) [PMID 23402259]; RELT (BioGRID) [PMID 33961781]; RHOA (BioGRID) [PMID 31871319]; RHOB (BioGRID) [PMID 31871319]; RHOC (BioGRID) [PMID 31871319]; RHOG (BioGRID) [PMID 31871319]; RHOH (BioGRID) [PMID 31871319]; RHOJ (BioGRID) [PMID 31871319]; RHOQ (BioGRID) [PMID 31871319]; RHOU (BioGRID) [PMID 31871319]; RND1 (BioGRID) [PMID 31871319]; RND2 (BioGRID) [PMID 31871319]; RNF125 (BioGRID) [PMID 26027934, 35710093].
JAK1 interacts with RNF149 (BioGRID) [PMID 33961781]; S100B (BioGRID) [PMID 33961781]; SH2B2 (HPRD) [PMID 11751854]; SHB (BioGRID/HPRD) [PMID 12200137]; SIRT1 (BioGRID) [PMID 22542455]; SLC15A1 (IntAct/BioGRID) [PMID 28514442, 33961781]; SLC18A2 (BioGRID) [PMID 33961781]; SLC1A1 (BioGRID) [PMID 33961781]; SMURF1 (BioGRID) [PMID 23184937]; SNAI1 (BioGRID) [PMID 29331416]; SNX27 (BioGRID) [PMID 34315543]; SOCS1 (BioGRID/HPRD) [PMID 10707961, 10950967, 11133764, 19638576, 29674694, 29991678 and 1 more]; SOCS2 (BioGRID) [PMID 34989544]; SOCS3 (BioGRID/HPRD) [PMID 10373548, 10707961, 10950967, 19638576]; SPTAN1 (IntAct/BioGRID) [PMID 30021884]; STAM (HPRD) [PMID 9133424]; STAM2 (IntAct/BioGRID/HPRD) [PMID 10899310, 10993906]; STAT1 (IntAct/BioGRID/HPRD) [PMID 11722592, 14978237, 15284024, 32123171, 32814877, 32953130 and 4 more]; STAT2 (BioGRID/HPRD) [PMID 9020188, 34228987]; STAT3 (IntAct/BioGRID/HPRD) [PMID 11722592, 11751884, 15284024, 25065853, 31462771]; STAT5A (BioGRID/HPRD) [PMID 9047382, 11722592]; STAT5B (BioGRID) [PMID 9047382]; STAT6 (BioGRID/HPRD) [PMID 9651359, 10856136]; SYK (HPRD) [PMID 10825200]; SYT11 (BioGRID) [PMID 33961781].
JAK1 interacts with SYVN1 (BioGRID) [PMID 32456827]; TAGLN (BioGRID) [PMID 22798525]; TEC (BioGRID/HPRD) [PMID 9178903]; TENT5A (IntAct/BioGRID) [PMID 26496610]; TGFBR2 (IntAct/BioGRID) [PMID 26186194, 28514442, 33961781]; TICAM2 (BioGRID) [PMID 33961781]; TIRAP (IntAct/BioGRID) [PMID 21903422]; TMEM192 (BioGRID) [PMID 33545068]; TMEM9 (BioGRID) [PMID 33961781]; TNF (BioGRID) [PMID 27545878]; TNFRSF1A (BioGRID/HPRD) [PMID 9510175, 11801527]; TOP1 (BioGRID) [PMID 12549820]; TP53 (BioGRID) [PMID 32807901]; TRIM11 (BioGRID) [PMID 29581427]; TRIM27 (BioGRID) [PMID 35753056]; TRIM66 (BioGRID) [PMID 31753913]; TRIM67 (BioGRID) [PMID 36215168]; TSHR (BioGRID/HPRD) [PMID 10809230]; TTC3 (IntAct) [PMID 35914814]; TYK2 (BioGRID/HPRD) [PMID 7589562]; UBL4A (BioGRID) [PMID 23246001]; UFL1 (BioGRID) [PMID 32807901]; UPF3B (BioGRID) [PMID 36736316]; USP16 (BioGRID) [PMID 34294846]; USP6 (BioGRID) [PMID 27440725].
JAK1 interacts with VIRMA (BioGRID) [PMID 29507755]; VSIG4 (BioGRID) [PMID 33961781]; YWHAE (BioGRID) [PMID 23472066]; ZRANB1 (BioGRID) [PMID 33853758, 35944360].
JAK1 is in a complex with IFNA1 (IntAct) [PMID 12040185, 14681455, 15561601, 23046138, 30936491]; IFNA10 (IntAct) [PMID 12040185, 14681455, 15561601, 23046138, 30936491]; IFNA13 (IntAct) [PMID 12040185, 14681455, 15561601, 23046138, 30936491]; IFNA14 (IntAct) [PMID 12040185, 14681455, 15561601, 23046138, 30936491]; IFNA16 (IntAct) [PMID 12040185, 14681455, 15561601, 23046138, 30936491]; IFNA17 (IntAct) [PMID 12040185, 14681455, 15561601, 23046138, 30936491]; IFNA2 (IntAct) [PMID 12040185, 14681455, 15561601, 23046138, 30936491]; IFNA21 (IntAct) [PMID 12040185, 14681455, 15561601, 23046138, 30936491]; IFNA4 (IntAct) [PMID 12040185, 14681455, 15561601, 23046138, 30936491]; IFNA5 (IntAct) [PMID 12040185, 14681455, 15561601, 23046138, 30936491]; IFNA6 (IntAct) [PMID 12040185, 14681455, 15561601, 23046138, 30936491]; IFNA7 (IntAct) [PMID 12040185, 14681455, 15561601, 23046138, 30936491]; IFNA8 (IntAct) [PMID 12040185, 14681455, 15561601, 23046138, 30936491]; IFNAR1 (IntAct) [PMID 10049744, 12039028, 12040185, 12391192, 14681455, 15541651 and 4 more]; IFNAR2 (IntAct) [PMID 10049744, 12039028, 12040185, 12391192, 14681455, 15541651 and 5 more]; IFNB1 (IntAct) [PMID 10049744, 14681455, 15561601, 23046138, 30936491]; IFNE (IntAct) [PMID 14681455, 23046138, 23449591, 30936491]; IFNK (IntAct) [PMID 12391192, 14681455, 23046138, 30936491]; IFNL1 (IntAct) [PMID 14681455, 30936491]; IFNL2 (IntAct) [PMID 14681455, 30936491]; IFNL3 (IntAct) [PMID 14681455, 30936491]; IFNL4 (IntAct) [PMID 14681455, 30936491]; IFNLR1 (IntAct) [PMID 14681455, 30936491]; IFNW1 (IntAct) [PMID 14681455, 15561601, 23046138, 30936491]; IL10RB (IntAct) [PMID 10433356, 10851054, 12039028, 14681455, 15541651, 30936491].
JAK1 is in a complex with IL6ST (CORUM) [PMID 10857556, 12039028, 12040185, 12773095, 15541651, 15677447]; LMO4 (CORUM) [PMID 15677447]; PTPN11 (CORUM) [PMID 15677447]; SOCS3 (CORUM) [PMID 15677447]; TYK2 (IntAct) [PMID 10049744, 10433356, 10851054, 12039028, 12040185, 12391192 and 8 more].